microRNA set: metanephric collecting duct development (GO:0072205)
Species: Mus musculus
Database: miEAA, GO Annotations indirect mature

microRNAs (14):
mmu-miR-106b-5p, mmu-miR-129-5p, mmu-miR-17-5p, mmu-miR-1962, mmu-miR-20a-5p, mmu-miR-26a-5p, mmu-miR-30e-5p, mmu-miR-335-3p, mmu-miR-344g-3p, mmu-miR-3470a, mmu-miR-485-5p, mmu-miR-760-3p, mmu-miR-7b-5p, mmu-miR-879-5p
